Cardiomyopathies, Primary
Homo sapiens, DisGeNET, curated associations

UMLS: C0033141
Class: Disease or Syndrome

Associated genes (69):
- TNF (tumor necrosis factor): score 0.51; CTD; 1 papers
- SOD2 (superoxide dismutase 2): score 0.31; CTD; 1 papers
- TNNI3 (troponin I3, cardiac type): score 0.31; CTD; 1 papers
- ADCY5 (adenylate cyclase 5): score 0.30; CTD; 2 papers
- ADCYAP1 (adenylate cyclase activating polypeptide 1): score 0.30; CTD; 1 papers
- ADORA2A (adenosine A2a receptor): score 0.30; CTD; 1 papers
- PARP1 (poly(ADP-ribose) polymerase 1): score 0.30; CTD; 1 papers
- ADRB2 (adrenoceptor beta 2): score 0.30; CTD; 1 papers
- GRK2 (G protein-coupled receptor kinase 2): score 0.30; CTD; 1 papers
- AGT (angiotensinogen): score 0.30; CTD; 1 papers
- AKT1 (AKT serine/threonine kinase 1): score 0.30; CTD; 1 papers
- APP (amyloid beta precursor protein): score 0.30; CTD; 1 papers
- FAS (Fas cell surface death receptor): score 0.30; CTD; 3 papers
- FASLG (Fas ligand): score 0.30; CTD; 2 papers
- AQP2 (aquaporin 2): score 0.30; CTD; 1 papers
- ATF3 (activating transcription factor 3): score 0.30; CTD; 1 papers
- AVP (arginine vasopressin): score 0.30; CTD; 1 papers
- AVPR2 (arginine vasopressin receptor 2): score 0.30; CTD; 1 papers
- BDKRB2 (bradykinin receptor B2): score 0.30; CTD; 1 papers
- CAT (catalase): score 0.30; CTD; 1 papers
- CBR1 (carbonyl reductase 1): score 0.30; CTD; 1 papers
- CS (citrate synthase): score 0.30; CTD; 1 papers
- MAPK14 (mitogen-activated protein kinase 14): score 0.30; CTD; 1 papers
- CYP2C9 (cytochrome P450 family 2 subfamily C member 9): score 0.30; CTD; 1 papers
- DMD (dystrophin): score 0.30; CTD; 3 papers
- EDN1 (endothelin 1): score 0.30; CTD; 1 papers
- EPO (erythropoietin): score 0.30; CTD; 4 papers
- HGF (hepatocyte growth factor): score 0.30; CTD; 2 papers
- HSPD1 (heat shock protein family D (Hsp60) member 1): score 0.30; CTD; 1 papers
- HSPE1 (heat shock protein family E (Hsp10) member 1): score 0.30; CTD; 1 papers
- IL1A (interleukin 1 alpha): score 0.30; CTD; 1 papers
- IL1B (interleukin 1 beta): score 0.30; CTD; 1 papers
- IL4 (interleukin 4): score 0.30; CTD; 1 papers
- IL6 (interleukin 6): score 0.30; CTD; 1 papers
- ITGB1 (integrin subunit beta 1): score 0.30; CTD; 1 papers
- LDHA (lactate dehydrogenase A): score 0.30; CTD; 1 papers
- LPL (lipoprotein lipase): score 0.30; CTD; 1 papers
- MAPT (microtubule associated protein tau): score 0.30; CTD; 1 papers
- MAP3K5 (mitogen-activated protein kinase kinase kinase 5): score 0.30; CTD; 1 papers
- MT-CO1 (mitochondrially encoded cytochrome c oxidase I): score 0.30; CTD; 1 papers
- MYBPC3 (myosin binding protein C3): score 0.30; CTD; 1 papers
- NDUFS2 (NADH:ubiquinone oxidoreductase core subunit S2): score 0.30; CTD; 1 papers
- NDUFV2 (NADH:ubiquinone oxidoreductase core subunit V2): score 0.30; CTD; 1 papers
- NPPB (natriuretic peptide B): score 0.30; CTD; 2 papers
- OLR1 (oxidized low density lipoprotein receptor 1): score 0.30; CTD; 1 papers
- PDK2 (pyruvate dehydrogenase kinase 2): score 0.30; CTD; 1 papers
- POMC (proopiomelanocortin): score 0.30; CTD; 1 papers
- PPARD (peroxisome proliferator activated receptor delta): score 0.30; CTD; 1 papers
- PPP1R1A (protein phosphatase 1 regulatory inhibitor subunit 1A): score 0.30; CTD; 1 papers
- PRKAA2 (protein kinase AMP-activated catalytic subunit alpha 2): score 0.30; CTD; 1 papers
- PRKCE (protein kinase C epsilon): score 0.30; CTD; 1 papers
- MAPK1 (mitogen-activated protein kinase 1): score 0.30; CTD; 1 papers
- MAPK3 (mitogen-activated protein kinase 3): score 0.30; CTD; 1 papers
- MAPK11 (mitogen-activated protein kinase 11): score 0.30; CTD; 1 papers
- PSEN1 (presenilin 1): score 0.30; CTD; 1 papers
- PTGS2 (prostaglandin-endoperoxide synthase 2): score 0.30; CTD; 1 papers
- SGCB (sarcoglycan beta): score 0.30; CTD; 1 papers
- SGCD (sarcoglycan delta): score 0.30; CTD; 2 papers
- STAT3 (signal transducer and activator of transcription 3): score 0.30; CTD; 2 papers
- THPO (thrombopoietin): score 0.30; CTD; 1 papers
- TLR2 (toll like receptor 2): score 0.30; CTD; 1 papers
- TNNT2 (troponin T2, cardiac type): score 0.30; CTD; 2 papers
- YWHAH (tyrosine 3-monooxygenase/tryptophan 5-monooxygenase activation protein eta): score 0.30; CTD; 1 papers
- MYOT (myotilin): score 0.30; CTD; 1 papers
- SCO2 (synthesis of cytochrome C oxidase 2): score 0.30; CTD; 1 papers
- TMEM70 (transmembrane protein 70): score 0.30; CTD; 1 papers
- RHOJ (ras homolog family member J): score 0.30; CTD; 1 papers
- EPG5 (ectopic P-granules 5 autophagy tethering factor): score 0.30; CTD; 1 papers
- TRIM63 (tripartite motif containing 63): score 0.30; CTD; 1 papers
